# retinal inner nuclear layer

Organism: Danio rerio
Source: FishEnrichr library Phenotype GeneRIF Predicted zscore
Set type: genes predicted for the term from their co-expression with genes already linked to it

Genes (55):
- ajuba (ajuba LIM protein)
- akap12b (A-kinase anchoring protein 12b)
- amotl2a (angiomotin like 2a)
- arf1 (ARF GTPase 1)
- ascl1a (achaete-scute family bHLH transcription factor 1a)
- ascl1b (achaete-scute family bHLH transcription factor 1b)
- boc (BOC cell adhesion associated, oncogene regulated)
- ccnd1 (cyclin D1)
- cdh2 (cadherin 2, type 1, N-cadherin (neuronal))
- cdkn1ca (cyclin dependent kinase inhibitor 1Ca)
- cdon (cell adhesion associated, oncogene regulated)
- cemip2 (cell migration inducing hyaluronidase 2)
- col18a1a (collagen type XVIII alpha 1 chain a)
- dbx1b (developing brain homeobox 1b)
- dcaf7 (ddb1 and cul4 associated factor 7)
- dla (deltaA)
- dld (deltaD)
- dvl2 (dishevelled segment polarity protein 2)
- elavl1a (ELAV like RNA binding protein 1a)
- epha4a (eph receptor A4a)
- fabp7a (fatty acid binding protein 7, brain, a)
- fezf2 (FEZ family zinc finger 2)
- fgf3 (fibroblast growth factor 3)
- fgfr1a (fibroblast growth factor receptor 1a)
- fzd7a (frizzled class receptor 7a)
- gpc4 (glypican 4)
- gspt1l (G1 to S phase transition 1, like)
- hapln1a (hyaluronan and proteoglycan link protein 1a)
- hcfc1a (host cell factor C1a)
- hdac1 (histone deacetylase 1)
- hoxd4a (homeobox D4a)
- id1 (inhibitor of DNA binding 1, HLH protein)
- igf2bp1 (insulin like growth factor 2 mRNA binding protein 1)
- jam3b (junctional adhesion molecule 3b)
- lfng (LFNG O-fucosylpeptide 3-beta-N-acetylglucosaminyltransferase)
- neurog1 (neurogenin 1)
- notch3 (notch receptor 3)
- nr2e1 (nuclear receptor subfamily 2, group E, member 1)
- nr2f1a (nuclear receptor subfamily 2, group F, member 1a)
- nrarpa (NOTCH regulated ankyrin repeat protein a)
- pard6gb (par-6 family cell polarity regulator gamma b)
- pcdh18b (protocadherin 18b)
- pou3f2b (POU class 3 homeobox 2b)
- prdm12b (PR domain containing 12b)
- rac1a (Rac family small GTPase 1a)
- ryk (receptor like tyrosine kinase)
- s1pr1 (sphingosine-1-phosphate receptor 1)
- sae1 (SUMO1 activating enzyme subunit 1)
- smarca4a (SWI/SNF related BAF chromatin remodeling complex subunit ATPase 4a)
- smo (smoothened, frizzled class receptor)
- ssrp1a (structure specific recognition protein 1a)
- tfap2a (transcription factor AP-2 alpha)
- vangl2 (VANGL planar cell polarity protein 2)
- wls (Wnt ligand secretion mediator)
- yap1 (Yes1 associated transcriptional regulator)
